autosomal dominant nonsyndromic deafness 75
Homo sapiens, Rat Genome Database disease ontology annotations

An autosomal dominant nonsyndromic deafness that has material basis in heterozygous mutation in the TRRAP gene on chromosome 7q22.1.

Identifier: DOID:0112166
Synonyms: autosomal dominant deafness 75; DFNA75; HEARING LOSS, AUTOSOMAL DOMINANT 75
Parent terms: is a autosomal dominant nonsyndromic deafness
Evidence codes: IAGP association of genotype and phenotype

Genes annotated directly (1):
- TRRAP (transformation/transcription domain associated protein): IAGP from OMIM; IAGP from ClinVar PMID:25741868
